# molecular_function

Organism: Escherichia coli K-12
Source: Gene Ontology annotations
Aspect: molecular function
Further genes annotated only to more specific terms: 3309
Evidence codes: ND no data

A molecular process that can be carried out by the action of a single macromolecular machine, usually via direct physical interactions with other molecular entities. Function in this sense denotes an action, or activity, that a gene product (or a complex) performs.

Genes annotated directly (1):
- ygfM (putative oxidoreductase): enables, ND

Identifier: GO:0003674
Synonyms: molecular function
Child terms with annotated genes: cytoskeletal motor activity (8); catalytic activity (2022); signal sequence receptor activity (4); structural molecule activity (74); transporter activity (591); binding (2424); electron transfer activity (91); antioxidant activity (19); protein folding chaperone (26); translation regulator activity (8); molecular transducer activity (51); molecular adaptor activity (14); molecular function regulator activity (92); molecular carrier activity (35); transcription regulator activity (255); molecular sequestering activity (7); ATP-dependent activity (210); RNA folding chaperone (2); pore-forming activity (3); translation factor activity (20)
